Compound: AMINOGLUTETHIMIDE
Species: Homo sapiens
Database: Probes & Drugs

Targets (10):
- CYP11A1 (cytochrome P450 family 11 subfamily A member 1): inhibitor; biochemical pActivity 4.1
- CYP11B2 (cytochrome P450 family 11 subfamily B member 2): biochemical pActivity 4.2
- CYP17A1 (cytochrome P450 family 17 subfamily A member 1): biochemical pActivity 4.22
- CYP19A1 (cytochrome P450 family 19 subfamily A member 1): inhibitor; biochemical pActivity 5.16; cellular pActivity 5.0; drug target
- CYP3A4 (cytochrome P450 family 3 subfamily A member 4): biochemical pActivity 4.5
- PDE3A (phosphodiesterase 3A): biochemical pActivity 5.0
- PDE4D (phosphodiesterase 4D): biochemical pActivity 5.02
- PMP22 (peripheral myelin protein 22): biochemical pActivity 4.07
- REP: biochemical pActivity 5.72
- TBXAS1 (thromboxane A synthase 1): biochemical pActivity 4.73
